RPL24
Homo sapiens, Enrichr library huMAP

Set type: proteins that physically interact with the named protein or belong to its complex
Resource: http://proteincomplexes.org/

Genes (77):
ATP5F1A, BTF3, DDX47, EBNA1BP2, EEF1A1, EEF2, FAU, G3BP1, H1-5, HNRNPU, MPG, MTHFD1, NAP1L1, NOL6, NOP10, NPM1, NPM3, NSUN2, PES1, RPF2, RPL10, RPL10A, RPL11, RPL12, RPL13,
RPL14, RPL15, RPL18, RPL21, RPL22, RPL23A, RPL26, RPL27, RPL27A, RPL3, RPL30, RPL34, RPL35, RPL35A, RPL36, RPL36AL, RPL37, RPL39, RPL3L, RPL6, RPL7, RPL7A, RPLP0, RPLP2, RPS12,
RPS13, RPS14, RPS15, RPS15A, RPS20, RPS23, RPS25, RPS27, RPS27A, RPS3, RPS3A, RPS4X, RPS5, RPS7, RPS8, RPS9, RPSA, RRBP1, SLC25A5, SLC25A6, SND1, SRP14, TSR1, TUFM, UBA52,
YBX1, ZNF622
